# Miscellaneous transport and binding events

Organism: Rattus norvegicus
Source: Reactome, Enrichment Map gene sets
Note: members projected from human orthologs

Genes (23):
- Add1 (adducin 1)
- Add2 (adducin 2)
- Add3 (adducin 3)
- Ankh (ANKH inorganic pyrophosphate transport regulator)
- Azgp1 (alpha-2-glycoprotein 1, zinc-binding)
- Ctns (cystinosin, lysosomal cystine transporter)
- Dmtn (dematin actin binding protein)
- Lrrc8a (leucine rich repeat containing 8 VRAC subunit A)
- Lrrc8b (leucine rich repeat containing 8 VRAC subunit B)
- Lrrc8c (leucine rich repeat containing 8 VRAC subunit C)
- Lrrc8d (leucine rich repeat containing 8 VRAC subunit D)
- Lrrc8e (leucine rich repeat containing 8 VRAC subunit E)
- Magt1 (magnesium transporter 1)
- Mrs2 (magnesium transporter MRS2)
- Nipa1 (NIPA magnesium transporter 1)
- Nipa2 (NIPA magnesium transporter 2)
- Nipal1 (NIPA-like domain containing 1)
- Nipal2 (NIPA-like domain containing 2)
- Nipal3 (NIPA-like domain containing 3)
- Nipal4 (NIPA-like domain containing 4)
- Pip (prolactin induced protein)
- Slc66a1 (solute carrier family 66 member 1)
- Tusc3 (tumor suppressor candidate 3)

Identifier: 10186379
